# hsa-miR-4685-3p

Organism: Homo sapiens
Source: DIANA-TarBase v9

Targets supported by HITS-CLIP (140):
- ABCA1 (ATP binding cassette subfamily A member 1)
- ABI2 (abl interactor 2)
- ACVR1 (activin A receptor type 1)
- ADPRH (ADP-ribosylarginine hydrolase)
- AFAP1L1 (actin filament associated protein 1 like 1)
- AHCYL1 (adenosylhomocysteinase like 1)
- ALKBH8 (alkB homolog 8, tRNA methyltransferase)
- AMFR (autocrine motility factor receptor)
- ANLN (anillin, actin binding protein)
- AP1AR (adaptor related protein complex 1 associated regulatory protein)
- APOL2 (apolipoprotein L2)
- ARAP1 (ArfGAP with RhoGAP domain, ankyrin repeat and PH domain 1)
- ARFGEF3 (ARFGEF family member 3)
- ATAD3A (ATPase family AAA domain containing 3A)
- ATP6V1G1 (ATPase H+ transporting V1 subunit G1)
- BCL2L1 (BCL2 like 1)
- BCL9 (BCL9 transcription coactivator)
- BUD23 (BUD23 rRNA methyltransferase and ribosome maturation factor)
- CCDC158 (coiled-coil domain containing 158)
- CDHR1 (cadherin related family member 1)
- CEP170 (centrosomal protein 170)
- CHD2 (chromodomain helicase DNA binding protein 2)
- CHGA (chromogranin A)
- CHL1 (cell adhesion molecule L1 like)
- CHMP3 (charged multivesicular body protein 3)
- CKB (creatine kinase B)
- COL4A1 (collagen type IV alpha 1 chain)
- COL4A2 (collagen type IV alpha 2 chain)
- CPD (carboxypeptidase D)
- CPNE4 (copine 4)
- CPSF2 (cleavage and polyadenylation specific factor 2)
- CRTAP (cartilage associated protein)
- CSPG4 (chondroitin sulfate proteoglycan 4)
- DDAH1 (dimethylarginine dimethylaminohydrolase 1)
- DIP2A (DIP2 acetate--CoA ligase A)
- DLG2 (discs large MAGUK scaffold protein 2)
- DNAJB14 (DnaJ heat shock protein family (Hsp40) member B14)
- DPP6 (dipeptidyl peptidase like 6)
- DVL2 (dishevelled segment polarity protein 2)
- DYNC1H1 (dynein cytoplasmic 1 heavy chain 1)
- EARS2 (glutamyl-tRNA synthetase 2, mitochondrial)
- ELAPOR2 (endosome-lysosome associated apoptosis and autophagy regulator family member 2)
- EML5 (EMAP like 5)
- ENSG00000258064
- ENSG00000282034
- ERCC6 (ERCC excision repair 6, chromatin remodeling factor)
- EXOC1 (exocyst complex component 1)
- FAABTP (fatty acid amide binding transmembrane protein)
- FASTKD1 (FASTK mitochondrial RNA regulator 1)
- FXR2 (FMR1 autosomal homolog 2)
- GIPC1 (GIPC PDZ domain containing family member 1)
- GLCCI1 (glucocorticoid induced 1)
- GPBP1L1 (GC-rich promoter binding protein 1 like 1)
- HECW1 (HECT, C2 and WW domain containing E3 ubiquitin protein ligase 1)
- HHIP (hedgehog interacting protein)
- HLCS (holocarboxylase synthetase)
- IGF2R (insulin like growth factor 2 receptor)
- ILF3 (interleukin enhancer binding factor 3)
- IQGAP1 (IQ motif containing GTPase activating protein 1)
- ITM2C (integral membrane protein 2C)
- KCNJ6 (potassium inwardly rectifying channel subfamily J member 6)
- KIAA0232 (KIAA0232)
- KTN1 (kinectin 1)
- LCMT2 (leucine carboxyl methyltransferase 2)
- LRP1 (LDL receptor related protein 1)
- LRRC58 (leucine rich repeat containing 58)
- MAP1A (microtubule associated protein 1A)
- MBNL1 (muscleblind like splicing regulator 1)
- MED13 (mediator complex subunit 13)
- METAP1 (methionyl aminopeptidase 1)
- MGLL (monoglyceride lipase)
- MYO1E (myosin IE)
- MYO9A (myosin IXA)
- NCOR2 (nuclear receptor corepressor 2)
- NEK9 (NIMA related kinase 9)
- NR1D2 (nuclear receptor subfamily 1 group D member 2)
- NSF (N-ethylmaleimide sensitive factor, vesicle fusing ATPase)
- OGFOD3 (2-oxoglutarate and iron dependent oxygenase domain containing 3)
- OPCML (opioid binding protein/cell adhesion molecule like)
- PANX1 (pannexin 1)
- PCMT1 (protein-L-isoaspartate (D-aspartate) O-methyltransferase)
- PCOLCE (procollagen C-endopeptidase enhancer)
- PDZD4 (PDZ domain containing 4)
- PELP1 (proline, glutamate and leucine rich protein 1)
- PHKG2 (phosphorylase kinase catalytic subunit gamma 2)
- PIGY (phosphatidylinositol glycan anchor biosynthesis class Y)
- PIK3R1 (phosphoinositide-3-kinase regulatory subunit 1)
- PIN1 (peptidylprolyl cis/trans isomerase, NIMA-interacting 1)
- PIP4K2C (phosphatidylinositol-5-phosphate 4-kinase type 2 gamma)
- POLR3A (RNA polymerase III subunit A)
- PPL (periplakin)
- PPP2R2B (protein phosphatase 2 regulatory subunit Bbeta)
- PRPF38B (pre-mRNA processing factor 38B)
- PSME1 (proteasome activator subunit 1)
- PTK2B (protein tyrosine kinase 2 beta)
- PTPRF (protein tyrosine phosphatase receptor type F)
- PWWP2B (PWWP domain containing 2B)
- PWWP3B (PWWP domain containing 3B)
- PYURF (PIGY upstream open reading frame)
- RAB3C (RAB3C, member RAS oncogene family)
- RAD51C (RAD51 paralog C)
- RBAK (RB associated KRAB zinc finger)
- RBFOX2 (RNA binding fox-1 homolog 2)
- RMND5A (required for meiotic nuclear division 5 homolog A)
- RNF103-CHMP3 (RNF103-CHMP3 readthrough)
- RPH3A (rabphilin 3A)
- RTF1 (RTF1 homolog, Paf1/RNA polymerase II complex component)
- RUSC2 (RUN and SH3 domain containing 2)
- SCG3 (secretogranin III)
- SCN1A (sodium voltage-gated channel alpha subunit 1)
- SCN8A (sodium voltage-gated channel alpha subunit 8)
- SFMBT1 (Scm like with four mbt domains 1)
- SLC20A2 (solute carrier family 20 member 2)
- SLC52A3 (solute carrier family 52 member 3)
- SLC9A1 (solute carrier family 9 member A1)
- SLF1 (SMC5/6 complex localization factor 1)
- SMAD3 (SMAD family member 3)
- SMG1 (SMG1 nonsense mediated mRNA decay associated PI3K related kinase)
- SPTAN1 (spectrin alpha, non-erythrocytic 1)
- SRCAP (Snf2 related CREBBP activator protein)
- SS18L1 (SS18L1 subunit of BAF chromatin remodeling complex)
- TADA1 (transcriptional adaptor 1)
- TARS1 (threonyl-tRNA synthetase 1)
- TBC1D17 (TBC1 domain family member 17)
- TCERG1 (transcription elongation regulator 1)
- TGFBRAP1 (transforming growth factor beta receptor associated protein 1)
- TLNRD1 (talin rod domain containing 1)
- TMEM185B (transmembrane protein 185B)
- TNXB (tenascin XB)
- TTC21B (tetratricopeptide repeat domain 21B)
- TUT7 (terminal uridylyl transferase 7)
- UQCC2 (ubiquinol-cytochrome c reductase complex assembly factor 2)
- URGCP-MRPS24 (URGCP-MRPS24 readthrough)
- VCAM1 (vascular cell adhesion molecule 1)
- WDR20 (WD repeat domain 20)
- YTHDC1 (YTH N6-methyladenosine RNA binding protein C1)
- ZMYM4 (zinc finger MYM-type containing 4)
- ZNF25 (zinc finger protein 25)
- ZNF436 (zinc finger protein 436)
- ZRANB3 (zinc finger RANBP2-type containing 3)
